Organism: Sus scrofa
Source: Gene Ontology annotations
Aspect: molecular function
Evidence codes: IEA electronic annotation

Genes annotated directly (1):
- HAO1: enables, IEA

GO term: glyoxylate oxidase activity
Catalysis of the reaction: glyoxylate + H2O + O2 = H2O2 + H+ + oxalate.
Identifier: GO:0047969
Parent terms: is a oxidoreductase activity, acting on the aldehyde or oxo group of donors, oxygen as acceptor
